MOB1A (Homo sapiens): relations recorded in curated interaction databases

MOB1A interacts with AMOT (IntAct/BioGRID) [PMID 24255178]; ANKRD28 (IntAct/BioGRID) [PMID 24255178, 37536630]; ANKRD44 (IntAct/BioGRID) [PMID 24255178, 37536630]; ANKRD52 (IntAct/BioGRID) [PMID 24255178, 37536630]; ANXA7 (IntAct/BioGRID) [PMID 28514442, 33961781]; APP (BioGRID) [PMID 21832049]; APRT (BioGRID) [PMID 35831314]; ARRB2 (IntAct/BioGRID) [PMID 17620599]; CCDC85B (IntAct/BioGRID/HPRD) [PMID 16189514]; CCDC88A (BioGRID) [PMID 37536630]; CFTR (IntAct) [PMID 36012204]; CMTM3 (IntAct/BioGRID) [PMID 25416956]; CREBBP (BioGRID) [PMID 35349706]; CRLF3 (IntAct/BioGRID) [PMID 24255178]; CSTA (IntAct/BioGRID) [PMID 24981860]; DDX3X (IntAct) [PMID 22616990]; DEGS1 (IntAct) [PMID 17353931]; DLG5 (BioGRID) [PMID 37536630]; DOCK6 (IntAct/BioGRID) [PMID 24255178, 37536630]; DOCK7 (IntAct/BioGRID) [PMID 24255178, 37536630]; DOCK8 (IntAct/BioGRID) [PMID 24255178, 37536630]; DST (IntAct/BioGRID) [PMID 24255178, 37536630]; EIPR1 (IntAct/BioGRID) [PMID 17353931]; FAM118A (IntAct/BioGRID) [PMID 25416956]; FAM9B (IntAct/BioGRID) [PMID 25416956].
MOB1A interacts with FASTKD5 (BioGRID) [PMID 35831314]; GMEB2 (IntAct/BioGRID) [PMID 32296183]; HDAC6 (BioGRID) [PMID 35349706]; HECW2 (BioGRID) [PMID 24163370]; IKZF4 (IntAct/BioGRID) [PMID 32296183]; IPO11 (IntAct/BioGRID) [PMID 24255178, 37536630]; KANK2 (IntAct/BioGRID) [PMID 25416956, 32296183]; KMT5B (IntAct/BioGRID) [PMID 24981860]; KXD1 (IntAct/BioGRID/HPRD) [PMID 16189514, 32296183]; LATS1 (IntAct/BioGRID) [PMID 16061636, 16674920, 19739119, 20624913, 24255178, 31941533 and 6 more]; LATS2 (IntAct/BioGRID) [PMID 19739119, 20624913, 23886938, 24255178, 26898830, 29183995 and 4 more]; LRCH1 (IntAct/BioGRID) [PMID 24255178, 37536630]; LRCH2 (IntAct/BioGRID) [PMID 24255178, 37536630]; LRCH3 (IntAct/BioGRID) [PMID 24255178, 37536630]; LRRC49 (BioGRID) [PMID 37536630]; LUC7L2 (BioGRID) [PMID 37536630]; LZTFL1 (IntAct/BioGRID) [PMID 32296183]; MAP4K4 (BioGRID) [PMID 37536630]; MEPCE (BioGRID) [PMID 17643375]; MOB1B (IntAct/BioGRID) [PMID 24366813, 28514442, 33961781]; MOB2 (IntAct/BioGRID) [PMID 24255178, 37536630]; MPG (IntAct) [PMID 17353931]; MST1 (HPRD) [PMID 17347649]; NOTCH1 (IntAct/BioGRID) [PMID 23022380]; NRDC (BioGRID) [PMID 16061636, 18362890].
MOB1A interacts with NUP98 (IntAct/BioGRID) [PMID 17353931]; OPTN (BioGRID) [PMID 33545068]; PCYT1A (IntAct/BioGRID) [PMID 32296183]; PJA2 (BioGRID) [PMID 23652010, 35349706, 36123327]; PPP6C (IntAct/BioGRID) [PMID 24255178, 37536630]; PPP6R1 (IntAct/BioGRID) [PMID 24255178, 37536630]; PPP6R2 (IntAct/BioGRID) [PMID 24255178, 37536630]; PPP6R3 (IntAct/BioGRID) [PMID 24255178, 37536630]; PRKN (BioGRID) [PMID 35256949]; PSPH (IntAct) [PMID 17353931]; PTPN14 (IntAct/BioGRID) [PMID 24255178, 37536630]; PTPN5 (IntAct/BioGRID) [PMID 27880917, 28675297]; RASSF2 (IntAct/BioGRID) [PMID 24255178, 37536630]; RASSF3 (BioGRID) [PMID 37536630]; RASSF5 (IntAct/BioGRID) [PMID 24255178, 37536630]; ROBO1 (BioGRID) [PMID 37536630]; S100A8 (IntAct/BioGRID) [PMID 17353931]; SAV1 (IntAct/BioGRID) [PMID 24255178, 37536630]; SEPTIN3 (IntAct/BioGRID) [PMID 25416956, 32296183]; SGK1 (IntAct) [PMID 17353931]; SKI (BioGRID) [PMID 25670202]; SNX27 (BioGRID) [PMID 34315543]; STIP1 (BioGRID) [PMID 33239621]; STK3 (IntAct/DIP/BioGRID) [PMID 18362890, 23972470, 24255178, 31941533, 37536630]; STK38 (IntAct/BioGRID) [PMID 15197186, 20624913, 25852190, 37536630].
MOB1A interacts with STK38L (IntAct/BioGRID) [PMID 15197186, 17353931, 24255178, 24366813, 25852190, 28514442 and 4 more]; STK4 (IntAct/BioGRID) [PMID 21516123, 23386615, 24255178, 31941533, 35027733, 37536630]; STRN3 (HPRD) [PMID 11319234]; TACO1 (BioGRID) [PMID 35831314]; TDO2 (IntAct/BioGRID) [PMID 25416956, 32296183]; THOC2 (IntAct/BioGRID) [PMID 24255178]; TMEM190 (IntAct/BioGRID) [PMID 32296183]; TRAF6 (IntAct) [PMID 17353931]; TRIM32 (IntAct/BioGRID) [PMID 32296183]; TRIM67 (BioGRID) [PMID 36215168]; TRIP6 (IntAct/BioGRID) [PMID 17353931]; WASHC3 (IntAct/BioGRID) [PMID 32296183]; WEE2-AS1 (BioGRID) [PMID 36123327]; YBX1 (IntAct) [PMID 21849455]; YTHDF1 (BioGRID) [PMID 37536630]; YWHAH (IntAct/BioGRID) [PMID 24255178]; ZRANB1 (BioGRID) [PMID 35944360].